Leukemia_Yagi03_213genes
Homo sapiens, GeneSigDB

Table S3. The 213 FAB subtype-specific probe sets Probe set IDs  gene symbols  and gene names of the 213 FAB subtype-specific probe sets are shown.

Tissue: Leukemia
Study organism: Human
Platform: affy_HG-U95Av2
Source paper: PMID 12738660, TableS31

Genes (195):
AC024270.1 ACO1 ADAMTS3 AHCYL1 AHNAK AIF1 AKR1C2 ALDH1A1 ALDH5A1 AMD1 ANKLE2 ANXA2 ANXA5 AOAH AP1S2 ARID5B ATXN1 BAG2 BAMBI CACNA2D2 CAPG CAPN2 CASP1 CAST CAV1
CD164 CD180 CD200 CD58 CD68 CDC42BPA CFH CFHR1 CFP CLCN4 COA1 COL11A1 CPM CRISP3 CSF2RB CSTA CTD-2314B22.3 CTR9 CTSW CXADR CYB5B DDB1 DDHD2 DEAF1 DHCR24
DLC1 DLEU1 DOK5 DRAP1 EFCAB13 ELL2 ELOVL5 ELOVL6 EVI2A F2R FADS1 FAM20B FANCI FGFR3 GABRE GAD1 GATA2 GGH GIPC1 GIT2 GJA4 GOLGA6C GOLGA8A GOSR2 GP1BA
GP1BB GP9 HERC2P9 HMGCS1 ICAM2 IFI30 IFNGR1 IL10RB IL2RG ILF2 ITGA2B ITGA6 ITGAX KEL KIF2A LAIR1 LAMA5 LAPTM4B LARS2 LCP1 LDB1 LDLRAD4 LGALS1 LY86 MAN1A1
MANBA MAST4 MAX MCM3 MED21 MLLT11 MORF4L2 MPPE1 MRPL33 MYH10 MYL4 MYO16 NAE1 NAP1L3 NCAM1 NET1 NLRP3 NR4A2 NR4A3 NTRK1 NUP50 ORAI2 PAFAH1B3 PAQR3 PBX1
PCCB PCNA PDCD10 PIM2 PIR PKIA PKIG PLA2G6 PLOD2 PNN POU4F1 PROS1 PRSS3 PSMG1 PTPN4 RAB27B RFC3 RFC4 RHAG RP1-170O19.21 RRAS2 RUNX1T1 RYR3 S100A10 SAMHD1
SC5D SCRN1 SERPINE2 SERPINH1 SERPINI1 SFXN3 SLC25A1 SLC7A1 SNTA1 SORL1 SQLE STAC STAT4 TBPL1 TCIRG1 TFDP2 TGIF1 TGM2 TIMP2 TIMP3 TJP2 TM7SF2 TMSB15A TNFAIP2 TNFRSF1B
TNFRSF4 TOM1L1 TPM1 TPST2 TRBC2 TRIB2 TRPC1 TRPC6 TUSC3 TXNRD1 TYMP UBXN8 ULK2 UNC119 USP8 VCL VPS13A ZBTB16 ZMYND8 ZNF91
